SB-731579
Homo sapiens, Probes & Drugs

Targets (14):
- MAPK7 (mitogen-activated protein kinase 7): inhibitor; biochemical pActivity 5.87
- GSK3A (glycogen synthase kinase 3 alpha): inhibitor; biochemical pActivity 8.32
- CDK6 (cyclin dependent kinase 6): inhibitor; biochemical pActivity 5.97
- PIM2 (Pim-2 proto-oncogene, serine/threonine kinase): inhibitor; biochemical pActivity 6.25
- CDK9 (cyclin dependent kinase 9): inhibitor; biochemical pActivity 5.93
- EIF2AK1 (eukaryotic translation initiation factor 2 alpha kinase 1): inhibitor; biochemical pActivity 6.7
- CDK16 (cyclin dependent kinase 16): inhibitor; biochemical pActivity 5.91
- TAOK2 (TAO kinase 2): inhibitor; biochemical pActivity 5.87
- CDK2 (cyclin dependent kinase 2): biochemical pActivity 7.22
- PDGFRB (platelet derived growth factor receptor beta): inhibitor; biochemical pActivity 6.84
- CDK17 (cyclin dependent kinase 17): inhibitor; biochemical pActivity 6.01
- ACVR1 (activin A receptor type 1): inhibitor; biochemical pActivity 6.04
- GSK3B (glycogen synthase kinase 3 beta): inhibitor; biochemical pActivity 7.7
- CAMK1G (calcium/calmodulin dependent protein kinase IG): inhibitor; biochemical pActivity 5.85
